Organism: Mus musculus
Source: CellMarker 2.0
Tissue: Undefined
Condition: normal

Marker genes (14):
- Prnp (prion protein): reported as CD230; company (PMID )
- Alcam (activated leukocyte cell adhesion molecule): reported as CD166; company (PMID )
- β-III-Tubulin: experiment (PMID 33436375)
- CD304: company (PMID )
- Cd24a (CD24a antigen): company (PMID )
- L1cam (L1 cell adhesion molecule): reported as CD171; company (PMID )
- Bcl11b (B cell leukemia/lymphoma 11B): experiment (PMID 31956038)
- CD271: company (PMID )
- Rbfox3 (RNA binding protein, fox-1 homolog (C. elegans) 3): reported as NeuN; experiment (PMID 31956038)
- Ace (angiotensin I converting enzyme): reported as CD143; company (PMID )
- Cd200 (CD200 molecule): company (PMID )
- Cd6 (CD6 antigen): company (PMID )
- Thy1 (thymus cell antigen 1, theta): reported as CD90; company (PMID )
- Nestin: company (PMID )

Cell type: Neuron, Undefined
Cell Ontology: CL:0000540
Papers: Zika Virus Targets Glioblastoma Stem Cells through a SOX2-Integrin α v β 5 Axis. Cell stem cell 2020 (PMID 31956038) | CSF SERPINA3 Levels Are Elevated in Patients With Progressive MS. Neurology(R) neuroimmunology & neuroinflammation 2021 (PMID 33436375)
